microRNA set: sodium ion transmembrane transporter activity
Species: Mus musculus
Database: miEAA, miRPathDB GO Molecular function mature

microRNAs (13):
mmu-miR-129-1-3p, mmu-miR-129-2-3p, mmu-miR-141-3p, mmu-miR-1983, mmu-miR-1b-3p, mmu-miR-200a-3p, mmu-miR-3087-3p, mmu-miR-3097-5p, mmu-miR-3110-5p, mmu-miR-3470b, mmu-miR-412-3p, mmu-miR-471-3p, mmu-miR-5125
